dihydropyrimidine dehydrogenase (NADP+) activity
Dictyostelium discoideum, Gene Ontology annotations

Catalysis of the reaction: 5,6-dihydrouracil + NADP+ = uracil + NADPH + H+.

Identifier: GO:0017113
Synonyms: dihydropyrimidine dehydrogenase activity
Parent terms: is a oxidoreductase activity, acting on the CH-CH group of donors, NAD or NADP as acceptor
Aspect: molecular function
Evidence codes: IBA biological aspect of ancestor; IEA electronic annotation; ISS sequence or structural similarity

Genes annotated directly (1):
- pyd1 (dihydropyrimidine dehydrogenase): enables, IEA; ISS; IBA
